osteosclerosis
Rattus norvegicus, Rat Genome Database disease ontology annotations

A bone remodeling disease that results in abnormal elevated bone density or mass.

Identifier: DOID:4254
Synonyms: osteoscleroses
Parent terms: is a bone remodeling disease
Child terms with annotated genes: hypomyelinating leukodystrophy 8 (2); osteopathia striata with cranial sclerosis (1); craniodiaphyseal dysplasia (3); craniometaphyseal dysplasia (2); Worth syndrome (1); osteosclerotic metaphyseal dysplasia (1); Osteopoikilosis (2); osteopetrosis (31); melorheostosis (2); Camurati-Engelmann disease (4); Raine Syndrome (1); Forney Robinson Pascoe Syndrome (1); Hyperostosis Cranialis Interna (1); Dysosteosclerosis (2)
Evidence codes: IAGP association of genotype and phenotype; IEP expression pattern; ISO sequence orthology

Genes annotated directly (3):
- Ltbp3 (latent transforming growth factor beta binding protein 3): ISO from CTD PMID:11790802
- Mill1 (MHC I like leukocyte 1): IAGP PMID:39674021; IEP PMID:39674021
- Tbce (tubulin folding cofactor E): ISO from CTD PMID:12389028

Further genes annotated to more specific terms (49):
Amer1 Ankh Axin1 Ca2 Ccdc154 Cd36 Cebpa Clcn7 Clcnkb Col9a3 Csf1 Csf1<tl> Csf1r Ctsk Eln Fam20c Fermt3 Fos Fosl1 Ghr Gja1 Ikbkg Jun Lemd3 Lrp5
Lrrk1 Maneal Map2k1 Map3k7 Mitf Nup160 Ostm1 Plekhm1 Polr3a Polr3b Prelp Scn2a Slc39a14 Slc4a2 Snx10 Sost Ssu72 Tcirg1 Tgfb1 Tgfb2 Tmem53 Tnfrsf11a Tnfsf11 Wfs1
